HIVEP3 (HIVEP zinc finger 3)
Homo sapiens, ChEA3 tissue library, lymphatic

Content: genes co-expressed with the factor in samples of this tissue

Co-expressed genes (300):
KLHL6 CBFA2T3 POU2F2 TMEM131L POU2AF1 SYK PAXIP1 ARID1A PAX5 AFF2 NIBAN3 RP11-330H6.5 SPIB ZNF827 KCNC3 TCOF1 CD37 ATP2A3 NUP210 RFTN1 DBF4B GEN1 TLR9 BCL7A NSD2
TCF3 E2F5 CYFIP2 CD22 INCENP FBXO41 TTC24 FANCD2 DGKG CYB561A3 ZC3H4 ACSF3 DEPDC5 CD74 PIK3C2B VHL RP11-1134I14.2 MGAT3 ELL3 ADORA2A LY75 AMPD3 MDM4 ANKLE1 DCAF16
TTC7A CTCF HLA-DMB XKRX SMC1A MSI2 FBXO46 APBB1IP USP7 MTMR1 MSH5 FANCA TAF4B IRF4 MIR9-1HG WNT10A TMEM131 MAP3K14 LMNB1 PRDM15 PATZ1 GGA2 FIRRM TUT4 TFAP4
CLEC17A CHAMP1 PRR12 NAPSA HLA-DOA HLA-DQA1 LRCH3 TERT RMI2 SMARCC1 CTC-281F24.3 GCSAM SLC4A5 RP11-30H9.1 TRRAP SIPA1L3 ZNF385C SETD1A CD180 CARMIL2 KCNAB3 PLXNA3 HLA-DRA CARD11 KDM3B
HOMER2P1 FMNL3 MCM8 SRRM2 RUBCNL MSGN1 DOT1L ST6GAL1 WDFY4 BMF CSK HPS4 CDK12 RUNX1 STAT6 TLX2 SMARCD1 DDX11 PRPF8 UGT8 GRAMD4P2 DPY19L2P2 RP11-356M20.1 FNBP1 ZC3H12D
MED14 SLC12A3 CNTRL ZNF594 SAMD7 MED26 SF1 LRRC37A4P PNN MYBL2 CPNE5 RAVER1 SCAF4 RBM33 GRAMD4P4 PRR3 IRAG2 SLC2A5 EDEM1 CTA-714B7.4 GPC2 SMG7 AC006987.6 BRD4 ZNF439
CNOT3 RUNDC1 NEU3 RAPGEF1 OGG1 RNASEH2B ACIN1 KANSL1 IKZF1 EP300 EPHB6 CCDC18 IGHV3-41 NAPSB HNRNPD BCL11A ZNF789 BCAS4 TLE3 CTB-133G6.1 SCAI SYVN1 AC009060.1 HDAC7 TNFRSF13B
YEATS2 RCCD1 UHRF1 PRRC2A PGAM1P7 LRCH1 INPP5F BMPR1AP2 BEND4 ZNF814 TRAF4 IKZF3 PARP1 CDT1 ARHGEF2 RP11-341D18.5 LRRC18 PRKD2 SERTAD2 SBF1 BRPF1 SYMPK PRAG1 SMARCA4 ZNF320
HNRNPA1P49 ZYG11A LAPTM5 MS4A1 ZSCAN29 GLCCI1 LIG1 SIT1 TOPBP1 PDE7A RCC2 ZNF714 SEPTIN6 CPSF7 CD79A TERF2 TONSL SART3 WDR76 CIITA VAV1 SEPTIN9 RNFT2 HLA-DQB1 RHBDD1
PLEKHF2 WDR17 SPEN C21orf58 ZC3H18 PI4KA ZNF586 TACC3 BTN2A2 RP11-379K17.2 RHOH CDCA7L ETS1 KDM2B CHERP TENM1 GAL3ST4 SLC25A19 BCOR SHISA8 SLC7A6 RP11-379K17.9 CFAP418 ZNF860 SFPQ
PPP6R1 CEP135 ELK2AP ANKRD33B ARID1B CD40 LARP1 RASGRF1 SLC2A11 ADNP LPAR5 C15orf40 ZNF101 PLCXD1 SSTR3 ZNF395 MTA3 SPDYE3 ZBTB18 CNTROB CXXC5 TATDN2 KASH5 XRCC2 TIMELESS
CRB2 ZNF580 YLPM1 RGS17P1 SP140 FAM53B CREBBP IGKV1D-12 PDE6B NGLY1 LARGE2 RBMY1D NDE1 SETP9 POLQ RP11-810K23.7 SIDT1 E2F1 ANKRD13A CLECL1 NAT10 TEX9 GOLGA2P5 POLM RRP1B
